restrictive dermopathy
Rattus norvegicus, Alliance of Genome Resources disease annotations

A skin disease characterized by thin, tightly adherent translucent skin with erosions at flexure sites, superficial vessels, typical facial dysmorphism, and generalized joint ankylosis. Prenatal signs may include intrauterine growth retardation, reduced fetal movements, polyhydramnios, and premature rupture of the membranes. Most infants die within the first week of life.

Identifier: DOID:0060762
Synonyms: fetal hypokinesia sequence due to restrictive dermopathy; hyperkeratosis-contracture syndrome; infantile restrictive dermopathy; lethal restrictive dermopathy; lethal tight skin contracture syndrome; tight skin contracture syndrome
Parent terms: is a Skin Abnormalities; is a Laminopathies; is a Contracture
Child terms with annotated genes: restrictive dermopathy 1 (1); restrictive dermopathy 2 (1)
Evidence codes: IEA electronic annotation

Associated genes (3):
- Zmpste24 (zinc metallopeptidase STE24): implicated via orthology, IEA based on STE24 (Sce), ZMPSTE24 (Hsa)
- Slc27a4 (solute carrier family 27 member 4): implicated via orthology, IEA based on Slc27a4 (Mmu)
- Fst (follistatin): implicated via orthology, IEA based on Fst (Mmu)

Further genes annotated to more specific terms (1):
Lmna
